Isolated polycystic liver disease
Homo sapiens, DisGeNET, all sources

UMLS: C4255088
Class: Disease or Syndrome

Score below 0.1, mostly text-mined (7):
- SEC63 (SEC63 protein translocation regulator)
- PKHD1 (PKHD1 ciliary IPT domain containing fibrocystin/polyductin)
- PRKCSH (PRKCSH beta subunit of glucosidase II)
- PKD2 (polycystin 2, transient receptor potential cation channel)
- SEC61B (SEC61 translocon subunit beta)
- GANAB (glucosidase II alpha subunit)
- ALG8 (ALG8 alpha-1,3-glucosyltransferase)
